# RNA nuclease activity

Organism: Candida parapsilosis CDC317
Source: Gene Ontology annotations
Aspect: molecular function
Evidence codes: IEA electronic annotation

Catalysis of the cleavage of phosphodiester bonds in chains of RNA.

Genes annotated directly: enables, IEA (5):
SSD1, KEM1, CPAR2_700760, IRE1, MSU1

Further genes annotated to more specific terms (15):
- CCR4 (CCR4-NOT core exoribonuclease subunit)
- CPAR2_101030 (uncharacterized protein)
- CPAR2_102200 (uncharacterized protein)
- CPAR2_201820 (mitochondrial 54S ribosomal protein mL57)
- CPAR2_206930 (decapping nuclease)
- CPAR2_504010 (uncharacterized protein)
- CPAR2_700970 (uncharacterized protein)
- CPAR2_703690 (ATP-dependent RNA helicase)
- CPAR2_805020 (uncharacterized protein)
- CPAR2_805190 (uncharacterized protein)
- MRPL3 (mitochondrial 54S ribosomal protein mL44)
- NUC1
- POP2 (CCR4-NOT core DEDD family RNase subunit)
- RBT7 (Rbt7p)
- RRP6 (exosome nuclease subunit)

Identifier: GO:0004540
Synonyms: ribonuclease activity
Parent terms: is a nuclease activity; is a catalytic activity, acting on RNA
Child terms with annotated genes: RNA endonuclease activity (11); RNA exonuclease activity (6); double-stranded RNA-specific ribonuclease activity (6)
